Organism: Drosophila melanogaster
Source: Gene Ontology annotations
Aspect: cellular component
Evidence codes: IEA electronic annotation

Genes annotated directly: part of, IEA (8):
- Vha16-1 (Vacuolar H[+] ATPase 16kD subunit 1)
- Vha16-4 (Vacuolar H[+] ATPase 16kD subunit 4)
- VhaPPA1-2 (Vacuolar H[+] ATPase PPA1 subunit 2)
- Vha16-2 (Vacuolar H[+] ATPase 16kD subunit 2)
- Vha16-3 (Vacuolar H[+] ATPase 16kD subunit 3)
- Vha16-5 (Vacuolar H[+] ATPase 16kD subunit 5)
- VhaPPA1-1 (Vacuolar H[+] ATPase PPA1 subunit 1)
- ATPsynC (ATP synthase, subunit C)

Further genes annotated to more specific terms (13):
CG11269, RNASEK, Vha100-1, Vha100-2, Vha100-3, Vha100-4, Vha100-5, VhaAC39-1, VhaAC39-2, VhaM9.7-a, VhaM9.7-b, VhaM9.7-c, VhaM9.7-d

GO term: proton-transporting two-sector ATPase complex, proton-transporting domain
A protein complex that forms part of a proton-transporting two-sector ATPase complex and carries out proton transport across a membrane. The proton-transporting domain (F0, V0, or A0) includes integral and peripheral membrane proteins.
Identifier: GO:0033177
Parent terms: is a membrane protein complex; part of proton-transporting two-sector ATPase complex
Child terms with annotated genes: proton-transporting V-type ATPase, V0 domain (20)
